ERK Pathway in Huntington's Disease
Homo sapiens, miEAA, miRPathDB WikiPathways mature

microRNAs (32):
hsa-miR-6085 hsa-miR-6862-5p hsa-miR-204-5p hsa-miR-4741 hsa-miR-30a-5p hsa-miR-1268a hsa-miR-224-5p hsa-miR-6813-5p hsa-miR-1-5p hsa-miR-4675 hsa-miR-182-5p hsa-let-7b-3p hsa-miR-6853-5p hsa-let-7a-5p hsa-miR-4430 hsa-miR-4253 hsa-miR-122-5p hsa-miR-4643 hsa-miR-143-3p hsa-miR-1268b hsa-miR-132-3p hsa-miR-125a-5p hsa-miR-142-5p hsa-miR-138-5p hsa-miR-146a-5p
hsa-miR-19a-3p hsa-miR-3652 hsa-miR-6834-5p hsa-miR-22-3p hsa-miR-582-5p hsa-miR-585-3p hsa-miR-106a-5p
